Factor: SON (SON DNA and RNA binding protein) (part 2 of 2)
Species: Homo sapiens
Database: GTRD 20.06
Method: at least one ChIP-seq meta-cluster of the factor in the promoter, -1000 to +100 bp from the transcription start site

Bound genes, continued:
IGSF9, IL15, IL4I1, IL5, ILK, IMMP2L, IMMT, IMP3P2, IMPA2, IMPDH2, INAFM1, ING2, ING2-DT, ING3, ING5, INO80E, INPP4B, INPP5B, INTS1, INTS14, INTS3, INTS7, INTS8, INVS, IP6K1,
IPO11, IPO4, IPO7, IPPK, IQANK1, IQCB1, IQCC, IQCH, IQCH-AS1, IQCK, IQGAP3, IQSEC1, IRAG1, IRAG1-AS1, IREB2, IRF2, IRF2-DT, IRF6, IRX5, ISG20, ISY1, ISY1-RAB43, ITGA2B, ITGA3, ITGA7,
ITGA9, ITGA9-AS1, ITGAV, ITGB1BP1, ITGB2-AS1, ITGB4, ITPR1-DT, ITPRID2, ITSN1, IZUMO2, JHY, JMJD1C-AS1, JMJD4, JMJD8, JOSD2, JRKL, JSRP1, KARS1, KAT5, KATNA1, KATNB1, KATNIP, KAZN, KBTBD11-OT1, KBTBD6,
KBTBD6-DT, KBTBD7, KCMF1, KCNH4, KCNJ10, KCNJ6, KCNK1, KCNK12, KCNK4, KCNK4-CATSPERZ, KCNK5, KCNK7, KCNQ1, KCNS3, KCP, KCTD2, KCTD21, KCTD3, KCTD5, KDM1B, KDM2A, KDM2B, KDM3A, KDM4B, KDM8,
KHDC4, KHSRP, KIAA0513, KIAA1143, KIAA1191, KIAA1328P1, KIAA1549, KIAA1586, KIAA1671, KIAA1958, KIDINS220, KIF14, KIF15, KIF17, KIF18A, KIF18B, KIF22, KIF23, KIF23-AS1, KIF27, KIF2C, KIF3A, KIF3B, KIF6, KIF9,
KIFAP3, KIFBP, KIFC1, KIN, KLC2, KLF4, KLF6, KLHDC10, KLHDC3, KLHL18, KLHL22, KLHL26, KLHL27, KLHL32, KLHL36, KLHL7, KLK4, KMT2A, KMT2B, KMT2E, KMT5A, KMT5C, KNOP1, KPNB1, KPNB1-DT,
KRABD1, KRABD3, KRI1, KRT18, KRT18P20, KRT18P31, KRT5, KRTAP12-2, KRTAP5-5, L3MBTL1, LAGE3, LAMC2, LAMC3, LAMTOR2, LAMTOR4, LAMTOR5, LAMTOR5-AS1, LANCL1, LARP1, LARP4, LARP4B, LARS2, LATS1, LBHD1, LBX2,
LCA5, LCA5L, LCK, LCLAT1, LCMT1, LCMT1-AS1, LCN2, LCN8, LDAF1, LDAH, LDHA, LDHAL6B, LEKR1, LENG9, LEPR, LEPROT, LETM1, LGALS3BP, LGALS8, LGI4, LGR6, LHB, LHFPL4, LIMD1, LIMD2,
LIMK1, LIN54, LIN7B, LINC-PINT, LINC00301, LINC00467, LINC00471, LINC00620, LINC00668, LINC00680, LINC00853, LINC00886, LINC00933, LINC01003, LINC01089, LINC01128, LINC01144, LINC01287, LINC01347, LINC01409, LINC01558, LINC01569, LINC01606, LINC01665, LINC01703,
LINC01775, LINC01778, LINC01815, LINC01864, LINC02078, LINC02139, LINC02166, LINC02236, LINC02583, LINC02593, LINC02610, LINC02766, LINC02897, LINC02901, LINC02980, LINC03008, LINC03009, LINC03011, LINC03014, LINC03015, LINC03065, LINC03146, LINGO1, LITAF, LITATS1,
LIX1L, LMBR1, LMBR1L, LMBRD1, LMBRD2, LMF1, LMLN, LMNA, LMTK2, LMTK3, LNC-LBCS, LNPK, LOC100130357, LOC100996437, LOC100996660, LOC101927572, LOC101927993, LOC101928053, LOC101929566, LOC102724178, LOC105370921, LOC105371062, LOC105371762, LOC105372295, LOC105372430,
LOC105374971, LOC105376892, LOC105377329, LOC107984851, LOC107984948, LOC107985532, LOC124900375, LOC124901405, LOC124901409, LOC124902280, LOC124902769, LOC124903031, LOC124903629, LOC124904795, LOC127814295, LOC286177, LONP1, LONRF1, LOXL2, LOXL3, LPAR5, LRAT, LRCH4, LRIF1, LRIG2,
LRIG2-DT, LRP2BP, LRP3, LRP4-AS1, LRP5, LRPAP1, LRRC14, LRRC20, LRRC27, LRRC37A5P, LRRC37B, LRRC40, LRRC42, LRRC43, LRRC46, LRRC47, LRRC51, LRRC57, LRRC61, LRRC71, LRRC74B, LRRC8C, LRRC8D, LRRFIP2, LRRIQ3,
LRRK1, LRSAM1, LRWD1, LSM1, LSM4, LSR, LTAP1, LTBP3, LTBP4, LTN1, LTO1, LUC7L, LUC7L2, LURAP1, LUZP1, LY6G5C, LYL1, LYPD5, LYPLA2, LYRM2, LYRM4, LZIC, LZTFL1, LZTR1, MACF1,
MACIR, MACO1, MAD2L1BP, MAEL, MAFF, MAFG-AS1, MAFK, MAGED2, MAGOH, MAGOH-DT, MAK, MALSU1, MAML1, MAN1A2, MAN1B1, MAN1B1-DT, MAN1C1, MAN2A2, MAN2B1, MAN2C1, MANBAL, MANEAL, MAP1A, MAP1LC3B, MAP2K1,
MAP2K7, MAP3K10, MAP3K12, MAP3K14, MAP3K3, MAP3K4, MAP3K4-AS1, MAP3K5, MAP3K6, MAP3K7, MAP4K1, MAP4K1-AS1, MAP7, MAP7-AS1, MAP9, MAPDA, MAPK1, MAPK10, MAPK8, MAPKAP1, MAPKAPK5, MAPKAPK5-AS1, MAPKBP1, MAPRE2, MAPRE3,
MARCHF10, MARCHF2, MARCHF5, MARCHF6, MARCHF6-DT, MARCHF8, MARK1, MARK2, MARK3, MAST1, MATCAP1, MATN1, MATR3, MAU2, MAZ, MBD2, MBD3, MBD4, MBD6, MBTPS1, MCCC1, MCEE, MCFD2, MCM3AP, MCM4,
MCM5, MCM7, MCM9, MCOLN3, MCRIP2, MCRS1, MCTS2, MDC1, MDM2, MDN1, ME1, ME3, MEA1, MEAK7, MECR, MED10, MED15, MED16, MED17, MED20, MED23, MED26, MED29, MEGF8, MEN1,
MESD, MEST, METAP1, METAP2, Metazoa_SRP, METTL13, METTL15, METTL2A, METTL2B, METTL4, METTL6, METTL8, METTL9, MEX3A, MFN2, MFSD11, MFSD8, MGAT1, MGME1, MIA3, MIB2, MICA, MICALL2, MICB, MICOS10,
MICOS10-DT, MICOS13, MICU1, MID1IP1, MIDEAS, MIEN1, MIER1, MIER2, MIF, MIIP, MINDY1, MINDY2, MINDY2-DT, MIR125A, MIR1302-3, MIR1343, MIR142HG, MIR191, MIR210, MIR2113HG, MIR301B, MIR3143, MIR3178, MIR3180-5, MIR3181,
MIR3189, MIR3199-2, MIR3912, MIR3939, MIR4281, MIR4449, MIR4512, MIR4519, MIR4638, MIR6781, MIR6790, MIR6853, MIR6859-1, MIR6879, MIR762HG, MIR769, MIR7974, MIR9-1HG, MIR933, MIR99B, MIRLET7E, MIS18A, MKLN1, MKNK1, MKRN1,
MKRN2, MKS1, MLEC, MLF1, MLF1-DT, MLF2, MLX, MLXIPL, MMS22L, MMUT, MNMIP1, MNT, MNX1, MOB1A, MOB4, MOCOS, MOK, MON1A, MORC3, MORF4L1, MORN1, MORN2, MORN5, MOSPD3, MPC2,
MPDU1, MPDU1-AS1, MPHOSPH10, MPI, MPIG6B, MPO, MPPE1P2, MPV17, MRC2, MRM2, MRNIP, MRNIP-DT, MROH1, MRPL10, MRPL12, MRPL15, MRPL16, MRPL17, MRPL18, MRPL20, MRPL21, MRPL24, MRPL33, MRPL34, MRPL38,
MRPL39, MRPL40, MRPL43, MRPL44, MRPL46, MRPL49, MRPL51, MRPL52, MRPL53, MRPL54, MRPL55, MRPL58, MRPS11, MRPS14, MRPS15, MRPS17, MRPS18A, MRPS23, MRPS24, MRPS31, MRPS33, MRPS7, MRS2, MSANTD2P1, MSH5,
MSH5-SAPCD1, MSL2, MSMO1, MSRB1, MT-ND3, MT-ND4, MT-ND4L, MT-ND6, MT-RNR1, MT-RNR2, MT-TE, MT-TF, MT-TG, MT-TR, MT-TT, MT-TV, MTA2, MTDHP1, MTERF1, MTERF4, MTF1, MTF2, MTFR1, MTFR1L, MTHFD1L,
MTHFD2L, MTHFR, MTIF2, MTMR14, MTMR2, MTMR4, MTNAP1, MTO1, MTPN, MTR, MTRR, MTX1, MUC12, MUC3A, MUL1, MUS81, MUTYH, MVB12A, MVK, MXD3, MYBL1, MYBPHL, MYCBP, MYCL, MYD88,
MYEOV, MYH7B, MYL6, MYL6B, MYLIP, MYNN, MYO18A, MYO1E, MYO1F, MYO6, MYO9B, MYSM1, MZF1, MZT2A, MZT2B, NAA15, NAA16, NAA40, NABP1, NABP2, NACAD, NADK, NADK2, NAGA, NAGK,
NAMPT, NAMPT-AS1, NAP1L1, NAP1L4, NAPA, NAT14, NAV1, NBEAL2, NBN, NBPF1, NCAPD2, NCAPD3, NCAPG, NCAPG2, NCBP1, NCBP2, NCBP2AS2, NCBP3, NCDN, NCEH1, NCKAP5L, NCOA4, NCOA5, NDC1, NDC80,
NDEL1, NDOR1, NDRG2, NDST2, NDUFA11, NDUFA3, NDUFA6, NDUFA6-DT, NDUFAF1, NDUFAF3, NDUFAF4, NDUFAF6, NDUFB2, NDUFC1, NDUFC2-KCTD14, NDUFS2, NDUFS7, NDUFS8, NDUFV1, NDUFV1-DT, NDUFV2-AS1, NDUFV3, NEAT1, NECAB3, NECAP2,
NEDD1, NEIL1, NEK10, NEK2, NEK2-DT, NELFA, NELFE, NEMP1, NEMP2, NEMP2-DT, NET1, NETO2, NEU1, NFATC3, NFATC4, NFE2L1, NFE2L2, NFIC, NFKBIB, NFS1, NFU1, NFYC, NGLY1, NHSL3, NIBAN3,
NICOL1, NIFK, NIM1K, NIPA2, NIPSNAP2, NIT1, NKAIN4, NKAPL, NKIRAS1, NKIRAS2, NKTR, NME6, NME9, NMNAT1, NMNAT3, NOB1, NOC2L, NOL10, NOL11, NOL4L-DT, NOL7, NOL8, NOLC1, NOP14, NOP9,
NOS3, NOX5, NPAT, NPC1, NPHP1, NPHS1, NPM1, NPR1, NPRL2, NPRL3, NPTX2, NQO1, NQO1-DT, NQO2, NQO2-AS1, NR1H2, NR2C1, NR4A1, NRAV, NRBP1, NRDC, NRDE2, NREP, NRSN2, NRXN2,
NSMCE2, NSUN4, NSUN5, NSUN6, NTAN1, NTAQ1, NTHL1, NTMT1, NTRK1, NUAK2, NUBPL, NUCB1, NUCB1-AS1, NUCB2, NUDC, NUDT1, NUDT16, NUDT16-DT, NUDT18, NUDT21, NUDT3, NUDT7, NUF2, NUMA1, NUP153,
NUP188, NUP214, NUP37, NUP42, NUP62, NUP85, NUP98, NUS1, NUSAP1, NUTF2, NXF1, OAS3, OAZ1, OBSCN-AS1, OCEL1, ODAD1, ODAD3, ODAD4, ODF2, ODF2L, ODR4, OFD1, OGFOD1, OGFR, OGFR-AS1,
OIP5, OIP5-AS1, OLA1, OLFML2B, OMA1, OPA1, ORAI2, ORC1, ORC5, OSBPL1A, OSBPL7, OSBPL8, OSCAR, OSCP1, OSGIN2, OTUB1, OTUD3, OTUD6B, OTUD6B-AS1, OTUD7B, OTULIN, OTULIN-DT, OVCA2, OXCT1, OXLD1,
OXNAD1, OXSM, OXTR, P2RX6, P3H1, P4HA1, PA2G4, PABPC1L, PABPC4, PACC1, PACRG, PACRGL, PACS1, PACSIN1, PACSIN3, PAF1, PAFAH1B3, PAIP2, PAK2, PAK4, PALB2, PALM, PAMR1, PANK3, PAQR4,
PAQR9, PAQR9-AS1, PARD6A, PARK7, PARP16, PARP2, PARP3, PARP6, PARPBP, PARS2, PATL2, PBRM1, PBX4, PC, PCBD1, PCBP1-AS1, PCBP2, PCDHA7, PCDHGA11, PCF11, PCGF1, PCLAF, PCM1, PCMTD1, PCNA,
PCNT, PCNX2, PCOLCE, PCOLCE-AS1, PCSK4, PCSK7, PCTP, PDAP1, PDCD10, PDCD2, PDCD2L, PDCD4, PDCD6, PDCD6IP, PDE11A, PDE2A, PDE2A-AS1, PDE4A, PDE4DIPP6, PDE8A, PDF, PDHX, PDIA4, PDLIM4, PDP2,
PDPN, PDRG1, PDSS2, PDXK, PDZK1IP1, PEAR1, PEF1, PER3, PES1, PEX1, PEX14, PEX3, PFDN2, PFKFB2, PFKFB3, PFKFB3-AS1, PFKM, PFN4, PGAM5, PGAP2, PGAP3, PGBD1, PGBD2, PGBD5, PGD,
PGK1, PGLS-DT, PGP, PGRMC2, PGS1, PHACTR1, PHACTR4, PHF1, PHF10, PHF12, PHF13, PHF19, PHF23, PHKG2, PHLDA1, PHOSPHO1, PHOSPHO2, PHTF2, PHYHIP, PI4KA, PIAS1, PIBF1, PICALM, PIDD1, PIERCE2,
PIGA, PIGC, PIGK, PIGS, PIGT, PIGV, PIH1D1, PIK3C3, PIK3CD, PIK3CD-AS2, PIM1, PIM2, PIN1, PIN1-DT, PINX1, PIP4K2C, PIP4P2, PIP5KL1, PITPNB, PITPNM2, PJVK, PKD1, PKMYT1, PKN1, PKN2,
PKNOX1, PKP2, PKP3, PKP4, PLA2G15, PLA2G4C, PLA2G6, PLAUR, PLCB2, PLCD1, PLCG1-AS1, PLD3, PLEKHA4, PLEKHA6, PLEKHB1, PLEKHF2, PLEKHG2, PLEKHG5, PLEKHH2, PLEKHM2, PLEKHN1, PLIN2, PLK1, PLK3, PLOD3,
PLPP7, PLVAP, PMEL, PMPCB, PMS2CL, PNKD, PNKP, PNMA8A, PNO1, PNPLA6, PNPLA8, PNPT1, PODXL, POFUT2, POGLUT3, POLD1, POLD3, POLDIP3, POLE, POLE4, POLE4P1, POLG, POLG-DT, POLG2, POLH,
POLR1C, POLR1F, POLR2C, POLR2E, POLR2F, POLR2J, POLR2J3-UPK3BL2, POLR2J4, POLR3E, POLR3H, POM121, POM121C, POMT1, POMT2, POP1, POP5, POR, PORCN, PORCN-DT, POT1, POU2AF1, POU2F1, PPAN, PPAN-P2RY11, PPARD,
PPCDC, PPFIA1, PPFIA3, PPIB, PPIE, PPIH, PPIL2, PPIL4, PPM1B, PPM1D, PPM1F, PPM1H, PPM1K, PPM1K-DT, PPM1N, PPME1, PPP1R12A, PPP1R12B, PPP1R12C, PPP1R15B, PPP1R16B, PPP1R18, PPP1R2, PPP1R2B, PPP1R35,
PPP1R37, PPP1R3A, PPP1R3B, PPP1R42, PPP2CA, PPP2CB, PPP2R5A, PPP2R5B, PPP2R5CP, PPP2R5D, PPP3CB-AS1, PPP4R3A, PPP4R3B, PPP4R3B-DT, PPP6C, PPP6R1, PPT1, PPWD1, PQBP1, PRAME, PRAME-AS, PRANCR, PRC1, PRCP, PRDM16,
PRDX1, PRDX3, PRDX4, PRDX5, PREB, PRELID1, PREPL, PRKAB1, PRKAB1-AS1, PRKAG1, PRKAG2, PRKAR1B-AS2, PRKAR2B, PRKCE, PRKCSH, PRKCZ, PRKCZ-AS1, PRKD2, PRKDC, PRKN, PRKRA, PRKRIP1, PRMT2, PRMT7, PROCR,
PRORSD1P, PROSER3, PROX1-AS1, PRPF18, PRPF3, PRPF31, PRPF38A, PRR14, PRR29, PRR7, PRRC2A, PRSS27, PRSS30P, PRTN3, PRUNE1, PSAP, PSD2-AS1, PSEN2, PSMB8, PSMB9, PSMC3IP, PSMC4, PSMC5, PSMD11, PSMD13,
PSMD3, PSMD7, PSMD7-DT, PSMD8, PSMD9, PSME3, PSME3IP1, PSMG1, PSMG2, PSMG4, PSPH, PSTPIP1, PTBP1, PTCD1, PTDSS2, PTGER4, PTGES, PTGES2, PTGES3, PTK2B, PTK7, PTP4A2, PTP4A3, PTPDC1, PTPN1,
PTPN13, PTPN18, PTPN23-DT, PTPN4, PTPRH, PTPRJ, PTPRN2, PTPRS, PTPRU, PTRH1, PTRHD1, PTTG1IP, PTX4, PUF60, PUM1, PUS1, PWWP3A, PXMP4, PXT1, PYGO2, QRICH1, QTRT1, R3HDM2, R3HDM2-DT, RAB10,
RAB11A, RAB11FIP3, RAB14, RAB18, RAB1A, RAB1B, RAB28, RAB29, RAB33B, RAB36, RAB39A, RAB3A, RAB3B, RAB40B, RAB4B, RAB5A, RAB5C, RAB5IF, RABAC1, RABEP2, RABEPK, RABGAP1L, RABGAP1L-DT, RABGEF1, RABIF,
RABL6, RAC1P7, RAD1, RAD23B, RAD50, RAD52, RAD54B, RAD54L, RAD9B, RAE1, RAET1K, RAF1, RAI14, RALBP1, RALY, RANBP1, RANBP10, RANBP2, RAP1GAP, RAPGEFL1, RARG, RARS1, RASA1, RASGRP2, RASGRP4,
RASIP1, RASL11A, RASL11B, RASSF1, RASSF1-AS1, RASSF4, RBBP5, RBBP8, RBKS, RBM12, RBM15B, RBM22, RBM25, RBM28, RBM34, RBM44, RBM45, RBM47, RBM48, RBM4B, RBM6, RBM7, RBPJL, RBSN, RC3H1,
RC3H1-DT, RCC1, RCC1L, RCN3, RDH13, RDM1P5, RECQL4, REEP6, REL, RELL1, RENBP, RER1, RERE, RETREG2, RETREG3, REXO2, REXO5, RFC1, RFC2, RFC5, RFESD, RFX1, RFX2, RFXANK, RGL1,
RGL2, RGS12, RGS14, RGS16, RGS2, RGS5, RGS9BP, RHBDD2, RHBG, RHCE, RHEB, RHEBL1, RHOBTB1, RHOBTB3, RHOF, RHOQ, RIC8A, RIC8B, RIDA, RILPL2, RIN1, RINT1, RIOK1, RIOK3, RIPOR3,
RIT1, RLF, RLIG1, RMC1, RMDN3, RMND1, RMP24, RN7SKP175, RN7SL160P, RN7SL181P, RN7SL2, RN7SL521P, RN7SL832P, RNA5S12, RNA5S6, RNA5SP146, RNA5SP18, RNA5SP206, RNA5SP207, RNA5SP242, RNA5SP243, RNA5SP283, RNASEH1, RNASEH1-DT, RNASEH2A,
RNF13, RNF130, RNF138, RNF139, RNF139-DT, RNF14, RNF141, RNF144B, RNF157-AS1, RNF168, RNF182, RNF19A, RNF19B, RNF207, RNF214, RNF216, RNF216P1, RNF220, RNF32, RNF32-DT, RNF34, RNF40, RNF41, RNF8, RNH1,
RNU12, RNU4-27P, RNU4ATAC, RNU5E-6P, RNU6-262P, RNU6-925P, RNU6ATAC, RNU7-27P, RNVU1-2, RNVU1-2A, RNVU1-3, RO60, ROCK1, ROM1, ROMO1, ROPN1L, ROR2, RORA-AS1, RPAP1, RPAP3, RPIA, RPL11, RPL12, RPL13, RPL13A,
RPL14, RPL15, RPL18, RPL19, RPL23AP79, RPL27A, RPL29, RPL35, RPL35P5, RPL36, RPL37, RPL39L, RPL5, RPL8, RPN1, RPP14, RPP40, RPS10, RPS10-NUDT3, RPS12P12, RPS13, RPS16, RPS17, RPS2, RPS20,
RPS21, RPS21-DT, RPS23, RPS24, RPS2P50, RPS3A, RPS4X, RPS6KA1, RPS6KA2, RPS8, RPUSD3, RPUSD4, RRAD, RRAGC-DT, RRM1, RRM2B, RRN3, RRP1, RRP15, RRP8, RRP9, RSBN1, RSBN1L, RSF1, RSPH1,
RSPH1-DT, RSPH14, RSPH3, RSPRY1, RSRC1, RSRP1, RTBDN-AS1, RTCA, RTEL1-TNFRSF6B, RTF2, RTKN, RTL10, RTN2, RTN4, RTN4R, RTP4, RUBCN, RUFY2, RUNDC3B, RUSC1, RUSC1-AS1, RUVBL1, RUVBL2, RWDD1, S100PBP,
S1PR5, SAC3D1, SACK1D, SACK1H, SACM1L, SAE1, SAFB, SAFB2, SALL2, SAMD3, SAMD4B, SAMD8, SAMM50, SAMTOR, SAP130, SAR1A, SARAF, SART1, SAXO2, SAXO3, SAXO6, SAYSD1, SBF1, SBF2, SBNO1-AS1,
SBNO2, SCAF1, SCAMP3, SCAND1, SCAND3, SCAP, SCARF2, SCARNA2, SCLT1, SCLY, SCN4B, SCOC, SCRIB, SCRN2, SCRN3, SDAD1P1, SDC3, SDCBP, SDCBP2-AS1, SDCCAG8, SDE2, SDF2, SDF2L1, SDHA, SDHAF1,
SDHAF2, SDHAP1, SDHB, SDHC, SDR39U1, SEC11A, SEC13, SEC14L5, SEC16A, SEC1P, SEC22C, SEC31A, SEC61A2, SEC63, SECISBP2, SECISBP2L, SELENOH, SELENOM, SELENOW, SEMA3B, SEMA6C, SENP1, SENP2, SENP3, SEPTIN5,
SEPTIN6, SEPTIN7, SEPTIN7-DT, SEPTIN7P13, SEPTIN7P2, SEPTIN9, SEPTIN9-DT, SERF2, SERGEF, SERP1, SERPINB9, SERPINI1, SERTAD3, SERTAD3-AS1, SESN1, SESN2, SESN3, SESTD1, SETD2, SETD6, SETDB1, SF1, SF3A1, SF3A3, SF3B2,
SF3B6, SFT2D1, SFTA2, SFXN2, SGMS1, SGO1, SGTA, SH2B1, SH2B2, SH2B3, SH2D2A, SH2D3A, SH2D3C, SH2D5, SH3BGR, SH3BP5, SH3GLB2, SHC4, SHF, SHMT2, SHQ1, SIGIRR, SIK2, SIK3, SIKE1,
SIL1, SIPA1, SIPA1L3, SIRAL1, SIRT1, SIRT2, SIRT3, SIRT6, SIRT7, SIVA1, SIX5, SKA1, SKAP2, SKIC2, SKIC8, SKP1, SKP2, SLAIN2, SLC11A2, SLC16A13, SLC16A3, SLC16A5, SLC17A5, SLC17A7, SLC19A2,
SLC1A5, SLC20A1, SLC22A23, SLC24A1, SLC25A16, SLC25A19, SLC25A24, SLC25A27, SLC25A3, SLC25A32, SLC25A33, SLC25A37, SLC25A38, SLC25A39, SLC25A42, SLC25A45, SLC25A51, SLC26A2, SLC26A6, SLC27A1, SLC27A4, SLC27A5, SLC29A1, SLC2A1, SLC2A1-DT,
SLC30A10, SLC30A3, SLC30A5, SLC30A6, SLC30A6-DT, SLC31A1, SLC33A1, SLC35A2, SLC35A4, SLC35B4, SLC35D1, SLC35E1, SLC35F2, SLC37A1, SLC37A3, SLC37A4, SLC38A10, SLC38A4-AS1, SLC38A7, SLC38A9, SLC39A1, SLC39A12, SLC39A14, SLC39A3, SLC39A6,
SLC3A2, SLC41A2, SLC43A1, SLC4A1, SLC4A8, SLC4A8-AS1, SLC50A1, SLC5A2, SLC60A1, SLC60A2, SLC60A2-DT, SLC61A1, SLC66A1, SLC67A1, SLC71A2, SLC7A6OS, SLC7A7, SLC9A1, SLC9A3-OT1, SLC9A5, SLC9B1, SLCO3A1, SLCO4A1, SLF2, SMAD5,
SMAD6, SMAP2, SMARCA1, SMARCC1, SMARCD2, SMARCD3, SMARCE1, SMG5, SMIM12, SMIM13, SMIM14, SMIM14-DT, SMIM2-AS1, SMIM20, SMIM24, SMIM29, SMIM7, SMO, SMPD3, SMPD4, SMPD4BP, SMU1, SNAI3-AS1, SNAP23, SNAP29,
SNAP47, SNAPC5, SNAPIN, SNCB, SNHG1, SNHG11, SNHG12, SNHG16, SNHG19, SNHG32, SNHG33, SNHG4, SNHG7, SNORA13, SNORA14B, SNORA16A, SNORA24B, SNORA26, SNORA5A, SNORA78, SNORD12C, SNORD2, SNORD25, SNORD26, SNORD27,
SNORD48, SNORD54, SNORD55, SNORD60, SNRK, SNRNP25, SNRNP40, SNRPC, SNRPD1, SNRPE, SNRPF, SNRPF-DT, SNU13, SNUPN, SNX1, SNX10, SNX11, SNX13, SNX3, SNX30-DT, SNX5, SNX9, SOAT1, SOAT2, SOCS4,
SOCS5, SOCS7, SOD2, SON, SORBS3, SORT1, SOS1, SOX13, SOX2-OT, SP3, SP4, SPACA6, SPAG1, SPAG5, SPAG8, SPAST, SPATA4, SPATA7, SPATS1, SPATS2, SPC25, SPCS1, SPCS2, SPDYC, SPECC1,
SPECC1L, SPECC1L-ADORA2A, SPEF1, SPG11, SPHK1, SPHK2, SPINT1, SPINT1-AS1, SPIRE2, SPMIP1, SPMIP8, SPNS1, SPOCD1, SPON2, SPOP, SPPL3, SPR, SPRED3, SPRTN, SPRY4, SPRYD4, SPRYD7, SPTBN4, SPTLC1, SPTLC2,
SRA1, SRBD1, SRCIN1, SREBF2, SREK1, SRM, SRP54, SRP68, SRP9, SRPRA, SRRT, SRSF10, SRSF11, SRSF2, SRSF3, SRSF4, SRSF5, SRSF9, SS18, SSB, SSBP2, SSBP3, SSR1, SSX2IP, ST20,
ST20-MTHFS, ST7L, STAG1, STAG1-DT, STAG3, STAG3L4, STAG3L5P, STAM2, STAP2, STARD3, STARD5, STARD9, STAT1, STAT2, STAT3, STEAP1, STIL, STIM1, STIM1-AS1, STIM2, STIM2-AS1, STK11IP, STK16, STK17B, STK32C,
STK4, STK4-DT, STMN3, STMP1, STOX1, STPG1, STRADA, STRADB, STRN4, STX10, STX16, STX16-NPEPL1, STX18, STX18-AS1, STX1B, STX5, STX5-DT, STX7, STXBP3, STXBP5-AS1, SUB1, SUCO, SUDS3, SUGP2, SUGT1P4-STRA6LP,
SUGT1P4-STRA6LP-CCDC180, SUMO2, SUMO3, SUPT5H, SUPT6H, SUPV3L1, SURF1, SURF2, SURF6, SUSD4, SVOPL, SWI5, SYAP1, SYCE2, SYCP2, SYMPK, SYNGR4, SYNJ1, SYNJ2, SYNPO2L-AS1, SYNRG, SYP, SYPL2, SYS1, SYS1-DBNDD2,
SYT3, SYT5, SYTL1, SYVN1, SZRD1, TAB3, TACR1, TACR2, TADA1, TADA2A, TAF10, TAF12, TAF13, TAF1B, TAF1D, TAF5L, TAF7, TAF8, TAFA2, TAGAP-AS1, TAL1, TAMM41, TANGO2, TAOK1, TAOK2,
TAPBP, TARDBP, TASP1, TAT-AS1, TATDN2, TAX1BP1-AS1, TBC1D13, TBC1D17, TBC1D2, TBC1D22A, TBC1D23, TBC1D31, TBC1D32, TBC1D4, TBC1D5, TBL1XR1, TBPL1, TBX1, TBX10, TBXAS1, TCAF1, TCAIM, TCEA1, TCEA2, TCEANC2,
TCF12, TCF25, TCF4, TCF7, TCFL5, TCP1, TCTN1, TCTN2, TCTN3, TDG, TDP2, TDRKH, TDRKH-AS1, TECPR1, TECR, TEDC1, TEF, TEKT1, TEN1-CDK3, TENT4B, TENT5B, TENT5C, TENT5C-DT, TERF1, TESC,
TET1, TEX10, TEX261, TEX28, TFAP2A, TFB1M, TFB2M, TFCP2L1, TFEB, TFG, TFIP11, TFIP11-DT, TFPI2, TFR2, TFRC, TGFB1, TGFB1I1, TGFBR3, TGIF1, THAP7, THAP7-AS1, THBS2, THBS3, THBS3-AS1, THBS4-AS1,
THEM4, THEMIS2, THOC1, THOC6, THOP1, THRAP3, THUMPD1, THYN1, TIGD3, TIGD4, TIGD6, TIMM10B, TIMM17A, TIMM17B, TIMM21, TIMM29, TIMM50, TIMM8A, TINF2, TIPARP, TIPIN, TIPRL, TJP3, TK1, TK2,
TKFC, TLCD3B, TLL2, TLN1, TM2D2, TM4SF19-AS1, TMA16, TMCC2, TMED1, TMED4, TMED9, TMEM105, TMEM107, TMEM109-DT, TMEM116, TMEM120A, TMEM120B, TMEM126A, TMEM126B, TMEM127, TMEM131, TMEM141, TMEM143, TMEM14A, TMEM14B,
TMEM14B-DT, TMEM14C, TMEM167B, TMEM167B-DT, TMEM168, TMEM170A, TMEM171, TMEM177, TMEM183A, TMEM183AP2, TMEM185A, TMEM191A, TMEM198, TMEM198B, TMEM200A, TMEM201, TMEM203, TMEM208, TMEM222, TMEM225B, TMEM231, TMEM234, TMEM243, TMEM248P1, TMEM254,
TMEM258, TMEM266, TMEM267, TMEM37, TMEM38A, TMEM41A, TMEM41B, TMEM42, TMEM50A, TMEM50B, TMEM52, TMEM53, TMEM59, TMEM62, TMEM63B, TMEM69, TMEM70, TMEM72-AS1, TMEM79, TMEM80, TMEM87B, TMEM8B, TMEM9, TMEM91, TMEM97,
TMPPE, TMSB4X, TMUB1, TMUB2, TMX4, TNFAIP1, TNFAIP3, TNFAIP8, TNFRSF10C, TNFRSF14, TNFRSF1B, TNIP2, TNKS, TNPO2, TNRC6A, TNS1, TNS2, TOB2, TOE1, TOLLIP-DT, TOMM20, TOMM22, TOMM34, TOMM40, TOMM6,
TOP1, TOP3B, TOP6BL, TOR1A, TOR1AIP1, TOR1AIP2, TOR1B, TOR2A, TOR3A, TP53, TP53BP1, TP53TG1, TPD52L1, TPD52L2, TPGS1, TPK1, TPM2, TPM3, TPMT, TPR, TPRG1L, TPRN, TPST1, TPTEP1, TRA2B,
TRAF2, TRAF7, TRAK2, TRAPPC1, TRAPPC12, TRAPPC14, TRAPPC2, TRAPPC3, TRCR1, TRDMT1, TRIAP1, TRIM14, TRIM24, TRIM26, TRIM27, TRIM3, TRIM32, TRIM35, TRIM36, TRIM37, TRIM4, TRIM41, TRIM45, TRIM5, TRIM52,
TRIM59, TRIM59-IFT80, TRIM69, TRIM71, TRIO, TRIOBP, TRIP10, TRIP4, TRIQK, TRIR, TRIT1, TRMO, TRMT11, TRMT112, TRMT2A, TRMT44, TRMT61B, TRNAU1AP, TROAP, TRUB2, TSC2, TSC22D2, TSC22D4, TSEN2, TSEN54,
TSKU, TSKU-AS1, TSN, TSNAX, TSNAX-DISC1, TSNAX-DT, TSNAXIP1, TSPAN12, TSPAN17, TSSK2, TSTD2, TTBK1, TTC12, TTC12-DT, TTC13, TTC14, TTC14-DT, TTC16, TTC21A, TTC21B, TTC23L, TTC23L-AS1, TTC29, TTC31, TTC33,
TTC41P, TTC7A, TTC9C, TTLL1, TTLL10, TTLL11, TTLL13, TTLL6, TTLL9, TUBA3FP, TUBB8P5, TUBE1, TUBG1, TUBG2, TUBGCP4, TUBGCP5, TUFM, TUFT1, TULP3, TULP4, TWNK, TWSG1, TXLNA, TXLNG, TXNDC11,
TXNDC9, TXNRD1, TXNRD2, TYK2, TYW1, U2AF2, UBA52, UBA6, UBA6-DT, UBAC1, UBALD2, UBAP2L, UBC, UBE2E2-DT, UBE2G1, UBE2H, UBE2J1, UBE2K, UBE2L3, UBE2L6, UBE2O, UBE2Q2P1, UBE2U, UBE2Z, UBE4B,
UBFD1, UBIAD1, UBL7, UBL7-DT, UBP1, UBR4, UBR5, UBTF, UBXN1, UBXN11, UBXN2B, UBXN4, UBXN6, UCHL5, UCP2, UFD1, UFD1-AS1, UFL1, UHMK1, ULBP2, ULK4, UMPS, UNC45A, UQCC2, UQCC4,
UQCC6, UQCRC1, UQCRQ, URAHP, USB1, USF2, USH1C, USHBP1, USO1, USP10, USP13, USP15, USP19, USP2, USP2-AS1, USP20, USP30, USP32, USP33, USP34, USP34-DT, USP35, USP36, USP37, USP38,
USP39, USP53, USP8, USPL1, UTP11, UVRAG, UVSSA, UXT-AS1, VAMP1, VAMP8, VARS1, VASH2, VASP, VCF1, VCL, VDAC2, VDAC3, VDR, VGF, VILL, VIM, VIPAS39, VPS11, VPS18, VPS26A,
VPS26B, VPS26C, VPS28, VPS29, VPS33A, VPS35L, VPS37D, VPS4A, VPS51, VPS51P11, VPS9D1, VRK1, VRK2, VRK3, VSTM4, VTI1A, VWA7, VWA8, VWA8-AS1, VWDE, WARS1, WARS2, WARS2-AS1, WASF2, WASH3P,
WASHC5, WASL, WASL-DT, WDHD1, WDR19, WDR20, WDR25, WDR26, WDR27, WDR31, WDR33, WDR38, WDR4, WDR47, WDR53, WDR54, WDR55, WDR6, WDR70, WDR72, WDR73, WDR81, WDR82, WDR83, WDR86,
WDR86-AS1, WDR87, WDR90, WDTC1, WEE1, WFDC3, WHR1, WHRN, WIPF2, WIZ, WNT1, WNT2B, WRAP53, WRNIP1, WT1, WTAP, WWP1, XKR6, XPA, XPO1, XPOTP1, XRCC1, XRCC2, XRN1, XRRA1,
XTBD1, XXYLT1, XYLB, XYLT2, YARS1, YBEY, YIF1A, YIPF1, YIPF3, YIPF4, YJU2B, YKT6, YOD1, YPEL1, YPEL5, YTHDF1, YTHDF2, YWHAB, YWHAE, YWHAG, YWHAQ, YWHAZ, Y_RNA, Z93241.1, Z97653.1,
Z98752.4, Z99572.1, Z99943.1, ZBBX, ZBED11, ZBED8L, ZBTB11-AS1, ZBTB18, ZBTB26, ZBTB3, ZBTB37, ZBTB38, ZBTB4, ZBTB41, ZBTB45, ZBTB48, ZBTB9, ZC3H10, ZC3H12A, ZC3H12D, ZC3H18, ZC3H3, ZC3H4, ZC3H6, ZC3H7A,
ZC3HAV1, ZC4H2, ZCCHC12, ZCCHC17, ZCCHC24, ZCCHC4, ZCCHC7, ZCCHC8, ZCCHC9, ZCWPW2, ZDHHC12, ZDHHC14, ZDHHC24, ZDHHC3, ZDHHC4, ZDHHC5, ZDHHC6, ZDHHC8, ZER1, ZFAND1, ZFAS1, ZFP41, ZFP69B, ZFPM1, ZFYVE16,
ZFYVE19, ZFYVE28, ZHX1, ZHX1-C8orf76, ZKSCAN1, ZKSCAN5, ZKSCAN8, ZMPSTE24, ZMYM5, ZNF106, ZNF160, ZNF174, ZNF184, ZNF19, ZNF212, ZNF213-AS1, ZNF23, ZNF232, ZNF232-AS1, ZNF24, ZNF277, ZNF280C, ZNF280D, ZNF282, ZNF3,
ZNF318, ZNF322, ZNF324, ZNF324B, ZNF34, ZNF385C, ZNF396, ZNF397, ZNF398, ZNF410, ZNF425, ZNF428, ZNF436, ZNF436-AS1, ZNF446, ZNF451, ZNF473, ZNF488, ZNF490, ZNF496, ZNF497, ZNF500, ZNF501, ZNF513, ZNF550,
ZNF554, ZNF556, ZNF557, ZNF564, ZNF57, ZNF582, ZNF582-DT, ZNF584, ZNF593, ZNF594, ZNF594-DT, ZNF607, ZNF611, ZNF614, ZNF621, ZNF627, ZNF628, ZNF653, ZNF655, ZNF662, ZNF669, ZNF691, ZNF691-DT, ZNF692, ZNF692-DT,
ZNF695, ZNF7, ZNF706, ZNF710, ZNF74, ZNF740, ZNF76, ZNF764, ZNF767P, ZNF768, ZNF774, ZNF775, ZNF780B, ZNF785, ZNF787, ZNF789, ZNF839, ZNF84, ZNF84-DT, ZNF862, ZNF865, ZNF892, ZNFX1, ZNHIT1, ZNHIT2,
ZNRD2, ZNRF3, ZRANB3, ZSCAN12, ZSCAN16, ZSCAN2, ZSCAN21, ZSCAN25, ZSCAN29, ZSCAN32, ZSWIM2, ZSWIM4, ZZEF1
